microRNA set: inositol phosphate catabolic process (GO:0071545)
Species: Mus musculus
Database: miEAA, GO Annotations indirect mature

microRNAs (37):
- mmu-miR-466f-5p
- mmu-miR-344e-3p
- mmu-miR-216a-5p
- mmu-miR-568
- mmu-miR-19b-3p
- mmu-miR-374b-5p
- mmu-miR-26a-5p
- mmu-miR-365-3p
- mmu-miR-335-3p
- mmu-miR-486a-5p
- mmu-miR-3473a
- mmu-miR-344d-3p
- mmu-miR-466h-5p
- mmu-miR-18a-5p
- mmu-miR-301a-3p
- mmu-miR-687
- mmu-miR-217-5p
- mmu-miR-214-3p
- mmu-miR-499-5p
- mmu-miR-369-3p
- mmu-miR-696
- mmu-miR-148a-3p
- mmu-miR-21a-5p
- mmu-miR-466j
- mmu-miR-26b-5p
- mmu-miR-669m-5p
- mmu-miR-144-3p
- mmu-miR-205-5p
- mmu-miR-494-3p
- mmu-miR-20a-5p
- mmu-miR-410-3p
- mmu-miR-19a-3p
- mmu-miR-23a-5p
- mmu-miR-466m-5p
- mmu-miR-17-5p
- mmu-miR-152-3p
- mmu-miR-466q
